ERBB4-ERBB4 signaling pathway (GO:0038138)
Mus musculus, miEAA, GO Annotations indirect mature

microRNAs (19):
- mmu-miR-150-5p
- mmu-miR-7b-5p
- mmu-miR-466i-3p
- mmu-miR-3087-3p
- mmu-miR-466f-3p
- mmu-miR-146a-3p
- mmu-miR-5127
- mmu-miR-338-5p
- mmu-miR-5125
- mmu-miR-17-5p
- mmu-miR-466q
- mmu-miR-3474
- mmu-miR-329-3p
- mmu-miR-467f
- mmu-miR-3473c
- mmu-miR-3110-5p
- mmu-miR-340-5p
- mmu-miR-362-3p
- mmu-miR-339-5p
